Organism: Homo sapiens
Source: ChEA3, ARCHS4 co-expression library
Content: the 300 genes whose expression follows the factor's most closely across public RNA-seq samples

Co-expressed genes (300):
SZRD1, RAB35, RAB1B, ATXN7L3, NELFB, CENPB, RAB5C, NACC1, UPF1, U2AF2, SH3BP5L, MORF4L1, APH1A, WDR1, SDF4, PPP1R9B, GNB2, CAPNS1, GNB1, CHMP4B, OR52E4, LRP10, TLN1, AKT1, HDGF,
PTPA, LASP1, ARF3, GRINA, ISY1-RAB43, NUCB1, DNAJC5, LAMP1, TRAF7, MGAT4B, MMS22L, ZBTB7B, ARHGDIA, YKT6, PPP6R1, EIF4G1, TAOK2, BAG6, GANAB, PRKCSH, PRPF19, GNAI2, CAPN1, CANT1, MYH9,
MOGS, MINK1, CIC, SCAF1, SEC61A1, NIBAN2, MARK2, ETNK1, ERF, TFE3, FBRS, SANBR, NOP9, ANXA11, ANKRD10, PRRC2A, FLII, SBNO2, IRAK1, CDC42BPB, LRRC59, HNRNPUL2-BSCL2, GIPC1, HIGD1AP15, OGFR,
SBF1, SRSF3, MTA2, HNRNPUL1, SRP9, PSMC6, TLE5, ZNG1E, INPPL1, HNRNPL, EIF4E, MTCO2P32, PKN1, USP5, RPS6KA4, TIGD1, NFE2L1, ARHGEF2, GSK3A, PTBP2, ABHD17A, SART1, MAP7D1, PLXNB2, PKM,
CCDC90B, DVL1, CHPF2, TBL1XR1, SEPTIN9, DNM2, AP1S1, SCRIB, P4HB, ERGIC1, PGAP6, ZNF865, HACE1, CLPTM1, ZC3H7B, FAM120A, MAPKAPK2, SHPRH, ZNG1F, INTS1, ZNF787, MYO1C, SUPT6H, PNPLA6, TUT4,
CTDNEP1, OAZ1, HDLBP, STRN4, GPR22, HNRNPDL, PCNX3, FLNA, TRIM25, TMEM259, CSNK1G2, WNK3, ACTN1, PLCB3, ZDHHC5, PLEKHM2, CLUH, RXRA, WDR17, CXADR, EEF2, TIA1, MSN, SUGT1, ZFAND3,
ZNF598, MAP2K2, KLF16, CARM1, KATNBL1, ACTN4, KDM5C, RGPD5, SKI, TMED9, AEBP2, BTBD2, PPP1R12C, MRPL42, ANAPC2, FBXL19, MLLT1, ZNF518A, CHTF8, ESRRA, N4BP2, SMG5, THUMPD1, THOC1, BLTP2,
GATAD2A, AMN1, TBC1D9B, ZYX, VASP, ARGLU1, NXNL2, ADAM15, CALM2, WSB1, RAD23B, TAGLN2, ATP1A1, SRSF6, ANXA6, CEP95, RAPGEF1, PPP1R18, CFL1, ANKRD36, BAG4, STK40, MVP, ATP6V0C, SPATA6L,
SCAI, TKT, PES1, CCDC138, RNF187, PBX2, MAPK1IP1L, MAZ, INF2, ELF4, NDST1, CNOT12, ZDHHC15, CORO1B, GRIK2, PRKACA, AHI1, CD151, ITPK1, AP1B1, ZNF738, ARHGEF11, FGF13, PIP5K1C, SAR1A,
TPD52L2, MTF2, NKTR, SMARCD2, CBR4, PACSIN2, HNRNPUL2, MGAT1, SLC4A2, YBX1, WDTC1, SLC39A7, ANKRD52, MS4A13, ZNF99, ATN1, TRIM8, IMPDH1, PPIP5K2, TMEM63B, UBE2Z, MFN2, ATRX, ZNF626, PLEKHA5,
UBTF, DAPK3, PSMD3, PPP1CB, ZMIZ2, ARL17B, PUS7L, OLA1P3, ZNF254, DYNLL2, ENAH, UGGT2, RO60, EFHD2, RANBP17, CALM3, ECE1, LSM14B, TLK1, TMEM68, N4BP2L2, PHC2, UBE2Q2P2, TTC14, DNAJB2,
GPBP1, HMGN3, NCOR2, UBE2M, INTU, RBBP4, CALR, SND1, MTPN, GPR107, EFCAB6, PRR12, ZRANB2, PFKL, FAM221A, FAM168B, ZNF43, SLC38A10, VARS1, WBP2, GLB1L3, TNIP1, CERS2, TRIM28, HNRNPH1

Transcription factor: NR2C1 (nuclear receptor subfamily 2 group C member 1)
